cytoplasm to vacuole targeting by the Cvt pathway
Saccharomyces cerevisiae S288C, Gene Ontology annotations

A cytoplasm to vacuole targeting pathway that uses machinery common with autophagy. The Cvt vesicle is formed when the receptor protein, Atg19, binds to the complexes of the target protein (aminopeptidase or alpha-mannosidase homododecamers), forming the Cvt complex. Atg11 binds to Atg9 and transports the Cvt complex to the pre-autophagosome (PAS). The phagophore membrane expands around the Cvt complex (excluding bulk cytoplasm) forming the Cvt vesicle. This pathway is mostly observed in yeast.

Identifier: GO:0032258
Parent terms: is a protein targeting to vacuole; is a process utilizing autophagic mechanism
Child terms with annotated genes: Cvt vesicle assembly (3)
Aspect: biological process
Evidence codes: IDA direct assay; IGI genetic interaction; IMP mutant phenotype

Genes annotated directly (49):
- ATG27 (Atg27p): involved in, IMP PMID:17135291
- BET3 (TRAPP complex core subunit BET3): involved in, IMP (has input APE1) PMID:25581738
- ARP2 (actin-related protein 2): involved in, IMP PMID:18287533
- PEP4 (proteinase A): involved in, IMP PMID:19793921
- SNX4 (Snx4p): involved in, IMP PMID:12048214; IMP PMID:12554655
- ARL1 (Arf family GTPase ARL1): involved in, IMP PMID:27462928
- APE1 (metalloaminopeptidase APE1): involved in, IMP PMID:18725539
- MON1 (guanine nucleotide exchange factor MON1): involved in, IMP PMID:19793921
- YPT1 (Rab family GTPase YPT1): involved in, IMP PMID:20375281
- COG1 (Golgi transport complex subunit COG1): involved in, IMP PMID:20065092
- CCZ1 (Ccz1p): involved in, IMP PMID:19793921
- ATG23 (Atg23p): involved in, IMP PMID:14504273; IDA PMID:35867625
- ATG13 (serine/threonine protein kinase regulatory subunit ATG13): involved in, IMP PMID:27768871
- VPS36 (ESCRT-II subunit protein VPS36): involved in, IMP PMID:19793921
- ATG11 (autophagy protein ATG11): involved in, IGI with ATG19 PMID:15659643; IMP PMID:15659643
- ATG20 (Atg20p): involved in, IMP PMID:12554655
- ATG21 (Atg21p): involved in, IMP PMID:16876790
- RAS2 (Ras family GTPase RAS2): involved in, IMP PMID:15016820
- ATG16 (Atg16p): involved in, IMP PMID:17192262
- COG4 (Golgi transport complex subunit COG4): involved in, IMP PMID:20065092
- COG2 (Golgi transport complex subunit COG2): involved in, IMP PMID:20065092
- PEP12 (SNAP receptor PEP12): involved in, IMP PMID:19793921
- COG8 (Golgi transport complex subunit COG8): involved in, IMP PMID:20065092
- COG7 (Golgi transport complex subunit COG7): involved in, IMP PMID:20065092
- ATG2 (Atg2p): involved in, IMP PMID:11382761
- ATG1 (serine/threonine protein kinase ATG1): involved in, IMP PMID:10995454; IMP PMID:12589048
- VPS30 (beclin 1): involved in, IMP PMID:23878393; IMP PMID:9105038; IMP PMID:9712845
- TLG2 (t-SNARE syntaxin TLG2): involved in, IMP PMID:10545112
- ATG14 (Atg14p): involved in, IMP PMID:8901576
- YPT7 (Rab family GTPase YPT7): involved in, IMP PMID:19793921
- COG6 (Golgi transport complex subunit COG6): involved in, IMP PMID:20065092
- COG3 (Golgi transport complex subunit COG3): involved in, IMP PMID:20065092
- ATG8 (ubiquitin-like protein ATG8): involved in, IMP PMID:19398890; IMP PMID:9649430
- ATG9 (autophagy protein ATG9): involved in, IMP PMID:10662773
- YPT6 (Rab family GTPase YPT6): involved in, IMP PMID:27462928; IMP (part of cellular response to nitrogen starvation; part of cellular response to heat) PMID:27462928
- VAM7 (Vam7p): involved in, IMP PMID:19793921
- ATG41 (Atg41p): involved in, IMP PMID:26565778
- ATG18 (phosphoinositide binding protein ATG18): involved in, IDA PMID:11707261; IMP PMID:11707261; IMP PMID:16876790
- TRS85 (Trs85p): involved in, IMP PMID:16079147; IMP PMID:16874038; IMP PMID:19793921; IMP PMID:20375281
- ATG12 (Atg12p): involved in, IMP PMID:9759731
- TRS130 (transport protein particle complex II subunit TRS130): involved in, IMP PMID:23078654
- VPS45 (Vps45p): involved in, IMP PMID:10545112
- ATG4 (cysteine protease ATG4): involved in, IMP PMID:11149920
- VPS41 (Vps41p): involved in, IMP PMID:19793921
- ATG7 (Atg7p): involved in, IMP PMID:10233150; IMP PMID:12965207
- ATG5 (Atg5p): involved in, IMP PMID:10712513
- COG5 (Golgi transport complex subunit COG5): involved in, IMP PMID:20065092
- ATG10 (E2-like conjugating enzyme): involved in, IMP PMID:10508157
- ATG3 (Atg3p): involved in, IMP PMID:9023185

Further genes annotated to more specific terms (1):
- VAC8 (protein anchor VAC8)
